Organism: Mus musculus
Source: MSigDB 2026.2.Mm, Mammalian Phenotype Ontology

Members (15):
- Ccr1 (C-C motif chemokine receptor 1)
- Ccr2 (C-C motif chemokine receptor 2)
- Dpp4 (dipeptidylpeptidase 4)
- Ebi3 (Epstein-Barr virus induced gene 3)
- Egfr (epidermal growth factor receptor)
- Ifit1 (interferon-induced protein with tetratricopeptide repeats 1)
- Ifnar1 (interferon (alpha and beta) receptor 1)
- Ifng (interferon gamma)
- Muc4 (mucin 4)
- Myd88 (myeloid differentiation primary response gene 88)
- Plat (plasminogen activator, tissue)
- Ptgdr (prostaglandin D receptor)
- Serpine1 (serine (or cysteine) peptidase inhibitor, clade E, member 1)
- Stat1 (signal transducer and activator of transcription 1)
- Ticam1 (TIR domain containing adaptor molecule 1)

Set: MP_INCREASED_SUSCEPTIBILITY_TO_CORONAVIRIDAE_INFECTION_INDUCED_MORBIDITY_MORTALITY
increased likelihood that an organism will display the expected moribund state caused by a Coronaviridae infection or from components of or toxins produced by a virus from this Family
Exact source: MP:0031048
